# Fibrocytes, Gland

Organism: Mus musculus
Source: singleCellBase
Tissue: Gland

Markers, PMID 31701034 (1):
- Col1a1 (collagen, type I, alpha 1)

Papers: Single-cell RNA-sequencing analysis of estrogenand endocrine-disrupting chemical-induced reorganization of Mouse mammary gland
